# abnormal cranial neural crest cell migration

Organism: Mus musculus (genes given as human orthologs)
Source: Harmonizome dataset MPO Gene-Phenotype Associations
Set type: phenotype
Association: gene-phenotype associations from phenotyping studies of knockout mice
Measurement: association by various assays depending on phenotype

any anomaly in the migratory path of the cranial neural crest cells (NCCs), which originate in the anterior part of the developing embryo and reside between the mid-diencephalon and the forming hindbrain; cranial NCCs migrate dorsolaterally to form the craniofacial mesenchyme that differentiates into various craniofacial cartilages and bones, cranial neurons, glia, and connective tissues of the face; these cells enter the pharyngeal pouches and arches where they give rise to thymic cells, bones of the middle ear and jaw (mandible), and the odontoblasts of the tooth primordial; like their counterparts in the trunk, cranial NCCs contribute to the developing peripheral nervous system, along with the pigmented cell (i.e. melanocyte) lineage (Mammalian Phenotype Ontology, MP_0012757)

Genes (5):
- EFNB1 (ephrin B1)
- EFNB2 (ephrin B2)
- HOXA1 (homeobox A1)
- TCOF1 (treacle ribosome biogenesis factor 1)
- ZEB2 (zinc finger E-box binding homeobox 2)

Link: http://www.informatics.jax.org/searches/Phat.cgi?id=MP:0012757
